vn
Drosophila melanogaster, FlyEnrichr library KEGG 2019

Set type: genes taking part in a curated pathway

Genes (27):
tsl bi Krn emb p38a bsk grk tkv hkb Rac2 chic Rac1 Nil rl Ras85D Duox 14-3-3zeta p38b fs(1)M3 RasGAP1 tor cic Cka cnk p38c
Tab2 dos
